# Hengel-Maroofian-Schols syndrome

Organism: Homo sapiens
Source: Alliance of Genome Resources disease annotations
Evidence codes: IAGP association of genotype and phenotype; IEA electronic annotation

A syndrome characterized by infant or early childhood onset, impaired intellectual development with poor or absent speech, pyramidal signs, microcephaly, short stature, and dysmorphic facial features has material basis in homozygous or compound heterozygous mutation in the BCAS3 gene on chromosome 17q23.

Associated genes (1):
- BCAS3 (BCAS3 microtubule associated cell migration factor): implicated, IAGP | implicated via orthology, IEA based on rudhira (Dme)

Identifier: DOID:0070408
Synonyms: HEMARS; neurodevelopmental disorder with spasticity, facial dysmorphism, and brain abnormalities
Parent terms: is a autosomal recessive disease; is a syndrome; is a Neurodevelopmental Disorders; is a Muscle Spasticity; is a Craniofacial Abnormalities
